Fos (Fos proto-oncogene, AP-1 transcription factor subunit) (part 3 of 6)
Mus musculus, UniBind robust binding sites

Method: ChIP-seq peaks with a well-placed motif match, within 1000 bases of a transcription start site; from most of the collection's experiments

Genes with a site, most supported first, continued:
Atg12, Sema6a, Isoc1, Dctn4, Camk2a, Pmaip1, Cxxc1, Gm50209, Tmx3, Mrpl21, Ighmbp2, Gm48683, Pold4, Kdm2a, Brms1, Gm31166, Gm50198, Fermt3, Lrrn4cl, Gm50343, Gm5692, Minpp1, Gm54639, Stambpl1, Ankrd1,
Pcgf5, Hectd2, Tctn3, Mrpl43, Twnk, Slc68a1, Taf5, Gm16298, Echdc3, Gm13391, Pter, Commd3, Otud1, Etl4, Enkur, Thnsl1, Gm13327, Il36g, Dph7, Lrrc26, Fut7, Gfi1b, Tsc1, Urm1, Set,
Exosc2, Uck1, Golga2, Stxbp1, Mrrf, Rbm18, ENSMUSG00000087187, Gm27197, Psmb7, ENSMUSG00000085755, Arl6ip6, Prpf40a, Cers6, Erich2, Erich2os, ENSMUSG00000081801, Zdhhc5, Fnbp4, Atg13, Api5, Gm10800, ENSMUSG00000065683, Spred1, Rpusd2, Snap23,
Frmd5, Slc28a2, Gm29010, Ttl, ENSMUSG00000087151, Sirpa, Ptpra, Mavs, Dtd1, Snph, Id1, Bcl2l1, Asxl1, 2500004C02Rik, Cnbd2, Actr5, Ppp1r16b, Sack1d, Ift52, Sys1, Cd40, Cse1l, Gm11475, Rtf2, LOC118568483,
Rgs19, Mrps28, Hltf, ENSMUSG00000083388, Bltp1, Intu, Gm5641, Sucnr1, Mfsd1, B3galnt1, Gm42812, Fcrl5, Clk2, Zbtb7b, Adar, Gm23723, Gm43712, Tdrkh, Ctss, Mrps21, Gm43554, Gm42819, Ngf, Gm29560, Inka2,
Gm43328, 2010016I18Rik, Gstm5, 4933431E20Rik, Gm12502, Taf13, Clcc1, Slc25a24, Gm19391, Gm16958, Gm42970, Ank2, Gar1, Ints12, Gstcd, Odf2l, Msh4, Srsf11, Plag1, Chchd7, Nsmaf, Pdp1, 1700123M08Rik, Tmem67, Wwp1,
Dnaja1, Mir207, Stoml2, Shb, Gm829, Tdrd7, Tbc1d2, ENSMUSG00000080850, ENSMUSG00000085223, ENSMUSG00000081784, Jun, Gm12681, Pars2, Efcab14, Smap2, ENSMUSG00000087307, Mnmip1, Sfpq, Azin2, Ccdc28b, Khdrbs1, Stx12, Fam76a, ENSMUSG00000086850, Cep85,
Man1c1, Zfp46, Hnrnpr, Mul1, Ubr4, Szrd1, ENSMUSG00000028590, Slc35e2, ENSMUSG00000106658, Gm29254, Phtf2, Tmem60, A630072M18Rik, Klhl7, Gm55902, ENSMUSG00000085099, Slc35f6, Mir5625, Mxd4, Rnf4, Slc2a9, Gm43183, C130083M11Rik, Gm42564, ENSMUSG00000106205,
Tlr6, Wdr19, ENSMUSG00000107050, Gm43794, Fryl, Cwh43, Rest, ENSMUSG00000106282, Uba6, Cxcl2, Nup54, Ptpn13, ENSMUSG00000106438, Gm15446, Tfip11, Fam222a, 2210016L21Rik, Triap1, Gatc, Gm37028, Aldh2, Gm42879, Atp2a2, Tmem120b, Gm15747,
Diablo, Atp6v0a2, Cct6a, Ndufa12-ps, Ssc4d, Rasa4, ENSMUSG00000029720, Pilrb2, ENSMUSG00000106435, Zfp68, Gm42815, Prkar1b, Cyth3, Aimp2, ENSMUSG00000079109, Gm15739, Medag, Stard13, Tac1, Gpr85, Tfec, Gm29591, ENSMUSG00000085264, Wnt16, Smkr-ps,
Klhdc10, Gm42895, ENSMUSG00000104326, Trbv31, Rny1, Repin1, Gm44965, Skap2, Gm44077, ENSMUSG00000108060, Znrf2, Gm4761, ENSMUSG00000076530, Gm44287, Rtkn, Stambp, Tprkb, Nat8f1, Tia1, Nfu1, Slc41a3, ENSMUSG00000097462, Lmod3, ENSMUSG00000094510, Gm20705,
Prok2, Gm26748, Gm44107, Sumf1, Gm22591, Setd5, Gt(ROSA)26Sor, Creld1, Gm43912, Atp6v1e1, Clec4b1, Pianp, Ing4, Gm44597, Iffo1, Tapbpl, Ccnd2, Cracr2a, Itfg2, Klra5, Gm43984, Dusp16, Cdkn1b, Mgst1, Klhl42,
Gm17216, Amn1, Myadm, Tarm1, Zfp444, C5ar1, Mill2, ENSMUSG00000108523, B9d2, Numbl, Gm44702, 2200002D01Rik, Gm26920, Zfp566, Wdr62, Sbsn, 2610021A01Rik, Zfp819, ENSMUSG00000109111, Dbp, Nomo1, Zdhhc13, Mir344, Mir6416, Fan1,
Tars3, 1810008I18Rik, Gm10974, ENSMUSG00000109039, ENSMUSG00000108427, Chaserr, Slco3a1, ENSMUSG00000069196, ENSMUSG00000087896, ENSMUSG00000085080, Gm44826, Arnt2, Hikeshi, Tsku, Thap12, ENSMUSG00000086477, Arrb1, Neu3, Stard10, Gm20476, Or52f1-ps1, ENSMUSG00000052749, Or2ag2b, ENSMUSG00000109861, Tmem9b,
4930431P19Rik, Gm45819, ENSMUSG00000109749, Ampd3, Zbed5-ps, Bmal1, Far1, Nucb2, Arl6ip1, Lyrm1, Dcun1d3, Eef2k, Slc68a2, Cdr2, Hs3st2, Arhgap17, Eif3c, Il27, Zfp668, Gm44674, Glrx3, Zfp941, Shank2, Gm44930, Mrgprf,
Gm16180, Stxbp2, Lrrc8e, Gm36956, Atp11a, Fbxo25, Xkr5, Ap3m2, ENSMUSG00000054822, Adam9, Gm10689, Gm45238, Rab11fip1, Eif4ebp1, Tti2, Snord13, Mtus1, Lrp2bp, Rwdd4a, 2500002B13Rik, Hmgb2, ENSMUSG00000045746, Zfp781a, Uba52, Ifi30,
ENSMUSG00000110575, Colgalt1, Gm45714, Pkn1, D8Ertd738e, ENSMUSG00000109669, ENSMUSG00000110661, Tmem208, Fbxl9, Zdhhc1, Pard6a, Acd, ENSMUSG00000109868, Gabarapl2, Mvd, Ankrd11, 2810013P06Rik, Chmp1a, Spata33, Afg3l1, Disc1, Pcnx2, A730098A19Rik, Gm26759, Gm48674,
Mmp1b, Mmp10, Mmp8, Mtmr2, Cep57, Slc36a4, Tyk2, Qtrt1, Gm16853, Ldlr, ENSMUSG00000097155, Ccdc159, Gm16164, Arhgap32, Gm39317, Slc37a2, Gm48081, AW551984, ENSMUSG00000110808, Gm47232, Ube4a, Gm8863, Gm47197, Ncam1, Pts,
Gm47077, Gm37842, Ppcdc, ENSMUSG00000103486, Gm36033, Gm47350, Plekho2, Aph1c, Gm17098, Sltm, Zfp280d, Nedd4, Ttk, 4930554C24Rik, Gm22830, Gm47410, Gm17944, Tbc1d2b, Mir6386, ENSMUSG00000065346, Atp1b3, Zbtb38, Tmem108, Twf2, Rbm6,
4921523L03Rik, Prkar2a, Gm42470, ENSMUSG00000098127, Exog, 4930516B21Rik, Xirp1, Tmem42, Gm9856, Gm49323, Fyco1, Clcn5, Ccdc22, Gm36995, Gripap1, Syn1, Wdr44, Rpl10, ENSMUSG00000015290, Slc10a3, Il2rg, Nox1, Tmsb4x, St18, Snhg6,
ENSMUSG00000088153, Arfgef1, Pi15, Gm45784, Gm28756, Mcm3, Gm20587, Rims1, ENSMUSG00000102093, Gm38173, Gm37127, Arid5a, Mgat4a, Gm17970, Mir7681, Maip1, Tyw5, Aox4, Flacc1, Casp8, Cd28, Catip, Prkag3, Cryba2, Ap1s3,
Dock10, Inpp5d, Gm15370, Gm15374, Ube2f, Hes6, Hdac4, D2hgdh, Pdcd1, Ppip5k2, Cdh7, Mir6346, Tmem177, Zranb3, R3hdm1, Dars1, Srgap2, Fam72a, Gm29105, Ppfia4, Timm17a, ENSMUSG00000088564, Colgalt2, Gm28286, Sec16b,
Gm37052, Gm16101, Mettl18, Firrm, Uck2, ENSMUSG00000102909, Aldh9a1, Tomm40l, Fcer1g, Ufc1, ENSMUSG00000059058, Slamf9, Zbtb18, Gm26801, Lin9, ENSMUSG00000081214, Gm38332, 1700112H15Rik, Gm37491, Gm26169, Spata45, Gm37688, Sash1, ENSMUSG00000112146, ENSMUSG00000101621,
Gm48324, Ltv1, Aig1, Hivep2, Nhsl1, Bclaf1, ENSMUSG00000069713, Gm10825, Gm15271, Gm9767, Tmem200a, ENSMUSG00000088978, Rnf146, Gm48486, Amd1, Smpd2, Ppil6, Cep57l1, Sesn1, Gm48671, Gm35430, Lilrb4a, Cep85l, Hsf2, 4930467K11Rik,
Lims1, Chst3, Adamts14, Kifbp, ENSMUSG00000105203, 4930543I11Rik, Cdk1, Mrln, Bicc1, Lss, Col6a1, Itgb2, Trappc10, Mier2, Fstl3, Kiss1r, R3hdm4, Mbd3, Mob3a, Izumo4, Tle6, BC025920, Zfp938, Mterf2, Pwp1,
Igf1, Gnptab, Gas2l3, Cdk17, Socs2, Rlig1, Slc6a15, Pawr, Kcnc2, Dyrk2, ENSMUSG00000112539, Sros1, Mir8104, Mettl1, B4galnt1, Gm48815, Il23a, Smarcc2, Mir8105, Esyt1, Itga7, Gm31793, Patz1, Limk2, Rnf185,
8430429K09Rik, ENSMUSG00000084211, Znrf3, Ccdc117, Ccm2, Gm11979, Zpbp, Cobl, Slc1a4, Gm12036, Lgalsl, Gm12037, Peli1, ENSMUSG00000085803, Gm12055, Ppp4r3b, ENSMUSG00000086725, Rps27a, Clhc1, ENSMUSG00000087474, Hbq1a, Fgf18, Ranbp17, Adam19, Or2v1,
9930111J21Rik2, Gfpt2, Zfp354c, Gm12205, ENSMUSG00000082380, Csf2, Btnl10, H2bc27, Trim17, H2ac25, H2bc26, ENSMUSG00000106175, Snord49b, Snord49a, 2410006H16Rik, Tvp23b, ENSMUSG00000072809, Snord118, Shbg, Sox15, Tnfsfm13, Tnfsf12, Chrnb1, Asgr2, Mink1,
Gm12316, Nlrp1c-ps, Mnt, Ywhae, Gm22772, Coro6, Supt6, Sdf2, Nlk, AU040972, Slfn4, AA465934, Lhx1, Ggnbp2, Znhit3, Ppm1d, Bcas3, Bcas3os2, Brip1, Ypel2, Rad51c, Tex14, Dynll2, Gm15893, Scpep1,
Rsad1, Eme1, Fam117a, Hoxb4, Cdk5rap3, D030028A08Rik, Csf3, Krtap4-25, Hap1, Jup, Dhx58, Stat3, Naglu, Ezh1, ENSMUSG00000065251, ENSMUSG00000065944, Hrob, Nmt1, Hexim1, Arhgap27, Ddx42, Ccdc47, Cep95, Ddx5, Fam20a,
Mif4gd, Unc13d, Birc5, Gm11747, Rnf213, Endov, A930037H05Rik, Alyref, Anapc11, Pycr1, Cenpx, Lrrc45, Wdr45b, Itsn2, Gm3625, Apob, Rad51ap2, Gm18114, Gm36495, Nol10, ENSMUSG00000114024, Klf11, ENSMUSG00000113669, Myt1l, Scin,
G2e3, Heatr5a, ENSMUSG00000064663, Mgat2, Rpl36al, ENSMUSG00000099250, ENSMUSG00000105145, ENSMUSG00000105398, Actr10, Gm47556, Mir5135, Cox16, Acot6, Sptlc2, Spata7, Psmc1, Nrde2, Ndufb1, ENSMUSG00000088789, Atg2b, Gskip, Ccnk, Setd3, Yy1, Gm34220,
DQ267100, Dync1h1, Gm35558, Gm48405, Mir203, Clba1, Brf1, Ighv1-5, ENSMUSG00000098357, Ighv1-42, Ighv1-63, ENSMUSG00000106325, ENSMUSG00000114030, ENSMUSG00000113091, Tasor2, Gng4, Ggps1, Arid4b, A530046M15Rik, Vps41, Zfp184, Gm11280, H2bc11, H2ac11, ENSMUSG00000105433,
Abt1, Btn2a2, H3c7, Hfe, Gm11338, H3c3, H2ac5-ps, ENSMUSG00000106595, Gm23340, Gm11383, Gm6093, Gm47916, Gm47711, Gm48056, Tmem14c, Tmem170b, Rnf182, Gm33195, Gm2233, Dek, ENSMUSG00000114681, A930002C04Rik, Fbxw17, Tifab, Klhl3,
Hnrnpa0, Golm1, Dapk1, Ctsl, Gm47194, Zfp369, Zfp708, Rslcan18, Zfp738, ENSMUSG00000112964, Arb2a, ENSMUSG00000089827, Gm15907, F2rl2, Iqgap2, Gcnt4, Hexb, Bdp1, Trappc13, Trim23, Shld3, Gm48533, Il6st, Plpp1, Itga1,
Gm49395, Psmd6, Ecd, Fam149b, ENSMUSG00000114922, Arhgef3, Gm48004, Gm17940, Txndc16, Gpr137c, Gm48910, Gm48917, Gm48949, Dlgap5, Arhgef40, Traj34, Traj33, Traj32, ENSMUSG00000115270, Haus4, Fgf9, Stmn4, Egr3, Ppp3cc, Gm4606,
Htr2a, Gpalpp1, Nufip1, Uchl3, Cln5, Fbxl3, Gm22379, ENSMUSG00000102112, Gpr18, Lifr, Nadk2, ENSMUSG00000088803, Myo10, ENSMUSG00000115641, Snord123, Tspyl5, Cthrc1, Dcstamp, Mir1907, Mtbp, Has2os, Gm7691, Sqle, Ccn4, Ndrg1,
Eef1d, Zfp623, Dgat1, Slc39a4, Kifc2, Gm26329, Il2rb, ENSMUSG00000084864, Pdxp, Pnpla3, Nup50, Lncppara, Alg10, Mir7648, Kansl2, Spmip11, Lima1, Gm49494, Slc11a2, Tfcp2, Smagp, Galnt6, Itgb7, Map3k12, Zfp385a,
Zfp263, Naa60, Gm20695, ENSMUSG00000103481, Vasn, Rogdi, ENSMUSG00000085732, Nde1, Ppm1f, Prodh, Dgcr8, Cdc45, Ufd1, Eif2b5, Ephb3, Liph, Dnajb11, Tbccd1, St6gal1, ENSMUSG00000084439, Gm31814, Gm4521, ENSMUSG00000116840, 1600019K03Rik, Golgb1,
Gm49599, Lrrc58, Gm49739, 4932412D23Rik, Cd200r1, Ccdc80, ENSMUSG00000116919, Gm22422, Abi3bp, Col8a1, Mir99ahg, Cxadr, Btg3, ENSMUSG00000116923, Gm2349, Gm10791, Sod1, Gm49626, Mrps6, Slc5a3, Gm49711, Smim11, Ets2, Gm49928, ENSMUSG00000023809,
Fndc1, Pde10a, Acat2, Gm49761, Ppp2r1a, Zfp760, Hcfc1r1, Thoc6, Pdpk1, Ccnf, ENSMUSG00000095396, Jpt2, Ift140, Cramp1, Tsr3, Gnptg, Lmf1, Wdr90, Rab11fip3, Rgs11, Gm49773, Nudt3, Taf11, Rab44, U2af1,
Zfp811, Gm26693, Cyp4f13, Cyp4f41-ps, Zfp472, H2-K2, H2-K1, H2-DMa, Atf6b, Ly6g6c, Cchcr1, Tcf19, Mrps18b, Ppp1r10, Gm20451, Rnf39, Ppp2r5d, Cnpy3, Treml4, Treml6, Mpnd, Plin4, Safb2, Safb, Tnfsf14,
Trip10, Vmn2r120, A930002H24Rik, Ralbp1, Gm49871, Ltbp1, Gemin6, ENSMUSG00000117375, Epcam, Msh2, Zeb1, ENSMUSG00000063087, ENSMUSG00000103138, Gm15956, Mir6360, Stard4, Cdc23, Cdc25c, ENSMUSG00000097755, Etf1, Paip2, Gm50163, Nr3c1, Gpr151, Eif3j2,
ENSMUSG00000093208, Spink6, 9130209A04Rik, Dmxl1, Prr16, Lox, Bvht, Grpel2, 1500015A07Rik, Spink13, Gm26972, Spire1, Cep192, 4930549G23Rik, Gm30641, 4930503L19Rik, Stard6, Rpl17, Gm23301, Gm26202, Snord58b, ENSMUSG00000087838, Atp9b, Gm10524, Tesmin,
Kmt5b, Rad9a, Gm30082, 2010003K11Rik, Rbm4b, Ccs, Ccdc87, Actn3, Zdhhc24, Peli3, Mrpl11, Sf3b2, Gm50203, Fibp, Sipa1, Neat1, ENSMUSG00000098974, ENSMUSG00000098986, ENSMUSG00000094281, Syvn1, Mrpl49, Fau, Zfta, Stx5a, Vps37c,
Prpf19, Ccdc86, Gm50130, ENSMUSG00000118273, Gm35438, ENSMUSG00000118374, Ifit3, Rpp30, ENSMUSG00000089397, Aldh18a1, Avpi1, Chuk, Slf2, Kazald1, Poll, Dpcd, Elovl3, Gm26085, Nmt2, Mcm10, Nudt5, Cdc123, Gm37730, Rbm17, Rsu1,
Gm13270, ENSMUSG00000098575, Gpr158, Gm13415, Gm13358, Slc2a6, Pkn3, Lrrc8a, ENSMUSG00000100747, Miga2, Usp20, Dnm1, ENSMUSG00000085397, Psmd5, Wdr38, Arhgap15, Gm14035, Pla2r1, Spc25, Klhl41, Ppig, Gm13632, Slc25a12, Sp3, Chrna1,
Chrna1os, Cwc22, Gm22606, Dnajc10, Zc3h15, Itgav, Psmc3, Pacsin3, Slc35c1, ENSMUSG00000075020, Traf6, ENSMUSG00000076233, Lmo2, Hipk3, Cstf3, Elp4, Immp1l, Lgr4, Slc12a6, Fam98b, Gm36979, Srp14, Ivd, Bahd1, Ccdc32,
Rad51, Tyro3, Shf, Ctxn2, Trpm7, Ap4e1, Itpripl1, Snrnp200, 1810024B03Rik, Zfp661, Mrps5, Chchd5, Il1a, Adissp, ENSMUSG00000087405, Spef1, Cdc25b, Shld1, ENSMUSG00000082313, Gm14093, Napb, Zfp120, Ttll9, Lpin3, Chd6,
Gm45447, Gdap1l1, Ncoa5, Elmo2, Eya2, Gm14267, Mocs3, Dpm1, ENSMUSG00000093752, Gm14618, Gmeb2, Gyg1, Gm29137, Ect2, 1700125G22Rik, Nceh1, Tnfsf10, Tnik, Anxa5, 1810062G17Rik, Mir7009, Gm12532, Rab33b, Gm38160, Nhlrc3,
Frem2, Tm4sf1, P2ry13, Gm24382, Mir8120, Trim59, Gm24150, Tmem144, Gm26771, Iqgap3, Gm37584, Flad1, Pbxip1, Dennd4b, Gatad2b, ENSMUSG00000105350, Gm16048, Zfp687, ENSMUSG00000085956, Gm22301, Otud7b, Sf3b4, ENSMUSG00000097204, ENSMUSG00000095701, Ankrd34a,
Gm5544, Gm43135, Nras, Bcl2l15, Ahcyl1, Atxn7l2, Prpf38b, Gm43607, Usp53, Slc39a8, Gm43429, Ppp3ca, Tspan5, Sh3glb1, ENSMUSG00000106361, ENSMUSG00000077892, Gm16325, Dnajb4, Fubp1, Gm43527, Ubxn2b, Triqk, Gm11823, Rmdn1, Atp6v0d2,
Usp45, Gm12371, Ubap2, Gm26084, Ubap1, Kif24, Nudt2, Grhpr, Exosc3, Cavin4, Pgap4, Gm12529, Gm12910, Bspry, Rasef, Dmac1, Hook1, 9530080O11Rik, I0C0044D17Rik, Gm25124, Ndc1, Lrp8, Tal1, Eif2b3, Atp6v0b,
Elovl1, Cdc20, Tmem125, Slc2a1, Gm12898, Gnl2, 5730409E04Rik, Zmym4, Smim12, Gjb4, Tmem54, Marcksl1, Pum1, Ythdf2, Paqr7, Maco1, Luzp1, ENSMUSG00000085823, Zbtb17, Vps13d, Tnfrsf9, Zbtb48, Nol9, Tas1r1, Tprg1l,
Pank4, Ssu72, Ccnl2, Acap3, Pusl1, B3galt6, Dbf4, Slc25a40, Abcb1a, Abcb1b, Gm5106, Sema3a, Rsbn1l, ENSMUSG00000106294, Orc5, 6030443J06Rik, Tmub1, ENSMUSG00000105858, Xrcc2, Zfp513, ENSMUSG00000107015, Poln, Haus3, Gm42936, Crmp1,
Gm16223, ENSMUSG00000087290, Gm3716, ENSMUSG00000097640, ENSMUSG00000093070, Gm26725, Gm42732, Gm18593, Clock, Polr2b, Noa1, Utp3, Art3, ENSMUSG00000060183, Gm2673, Sowahb, Anxa3, ENSMUSG00000089809, Cops4, ENSMUSG00000087786, Cds1, Scpppq1, Lrrc8c, ENSMUSG00000099061, Gm29464,
Gm43592, Dipk1a, Gm43676, Gm17122, Taok3, Med13l, Ppp1cc, Gm42907, Zcchc8, Ccdc62, Tmed2, Sumf2, Chchd2l2, Pom121, Mospd3, ENSMUSG00000105408, A430033K04Rik, Sun1, Get4, Chlsn, Eif3b, Lfng, Gm43703, Gna12, Card11,
ENSMUSG00000093344, Radil, Tnrc18, Bri3, Arpc1b, Rnf6, ENSMUSG00000106899, Uspl1, Mm2pr, Brca2, ENSMUSG00000107387, Tfpi2, 1700019G24Rik, Gm43961, Tmem168, Smim30, 1110019D14Rik, Impdh1, Flnc, Gm43029, Cpa4, Gm14547, Fam180a, Creb3l2, Fmc1,
Klrg2, Mkrn1, Gm10244, Ssbp1, Gm25283, Zfp212, Aoc1, Npy, Chn2, Prr15, 9130019P16Rik, Ppm1k, Gm25436, Igkv14-111, Gm23346, St3gal5, Kcmf1, Pole4, Gm44145, Hk2, Tlx2, Add2, Gm44089, Pcbp1, Gm44207,
Vmn1r40, ENSMUSG00000107397, Mitf, ENSMUSG00000088699, Edem1, Gm44079, Raf1, ENSMUSG00000107994, Tmem40, Depp1, Rassf4, Adipor2, Fbxl14, Rad52, ENSMUSG00000097831, ENSMUSG00000093409, Clec4a2, ENSMUSG00000107600, Ptpn6, Grcc10, Rnu7, Spsb2, Lpar5, ENSMUSG00000107368, Tspan9,
Tead4, Tulp3, Gm26770, Klrb1c, Gm44243, Klrd1, Klra17, Gm17088, 2810454H06Rik, Gm36582, Gm44013, Spx, Gm29708, Tsen34, Mboat7, Pira13, Il11, Ube2s, Zfp628, Zfp667, Nop53, ENSMUSG00000093249, Slc1a5, Ccdc61, Trappc6a,
Bloc1s3, Irgq, Gm53033, Hnrnpul1, ENSMUSG00000087371, Dyrk1b, Gm44699, Sipa1l3, Gm17077, Gpi1, Cebpg, ENSMUSG00000108333, Uri1, 1600014C10Rik, Plekhf1, Zfp715, 2310002F09Rik, Josd2, Gm44646, Nr1h2, Napsa, Uevld, E2f8, Gm7336, Rps12l1,
Gm44752, ENSMUSG00000109021, Gm5335, Acan, Gm26633, Ticrr, Sema4b, Gm44917, Gm39043, 2610206C17Rik, Gm45222, Tmem126a, Usp35, Kctd21, Ints4, Capn5, Snord15b, Rps3, Snord15a, Gm3200, Relt, Xntrpc, Rnf121, Xndc1, Trim6,
Trim12a, Gm15133, Cavin3, Gm45667, Nlrp10, Rpl27a, Rnf141, Mical2, Gm15500, Thumpd1, ENSMUSG00000053081, Usp31, Spns1, Dctpp1, Sephs2, Orai3, Wdr11, Nsmce4a, ENSMUSG00000086108, 9430038I01Rik, Urah, Ifitm3, Pkp3, Hras, Lrrc56,
Brsk2, Mob2, Pnpla6, Xab2, Pet100, Efnb2, ENSMUSG00000040467, 4833411C07Rik, ENSMUSG00000109291, ENSMUSG00000096957, Arhgef7, Gm7669, Smim19, Slc20a2, Gpat4, ENSMUSG00000103925, Gm45745, 5430421F17Rik, Fnta, Unc5d, Gm45303, Nrg1, Wrn, Purg, Saraf,
Prag1, Cenpu, Aga, Neil3, Nek1, Klhl2, Homer3, Crlf1, Pde4c, Rab8a, Gm16091, Ap1m1, Tmem184c, Mmaa, ENSMUSG00000097174, Gm45602, Rnf150, Ptger1, Asf1b, Gm10644, Mri1, Nfix, Farsa, Man2b1, Gpt2,
Nod2, Gm45504, Cfap20, Pdp2, Tsnaxip1, Ranbp10, Gm45752, Mon1b, Gm23677, Usp10, ENSMUSG00000092329, Gm37609, Trappc2l, Galns, Acsf3, Gm39271, Zfp1006, Alkbh8, Fam76b, Pin1, Dock6, Pigyl, Gm27163, Ets1, Stt3a,
Gm26787, Or8g36, Mir100hg, ENSMUSG00000111462, ENSMUSG00000110981, Oaf, Rnf214, 4931429L15Rik, Ttc12, Dlat, Gm25558, Fdx1, Ireb2, Hykk, Rcn2, ENSMUSG00000074284, Neil1, Cox5a, Ubl7, 4930461G14Rik, Gm33180, 4933433G08Rik, ENSMUSG00000111232, 2300009A05Rik, Aagab,
Iqch, Spg21, Gm27253, Lysmd2, ENSMUSG00000065037, C920006O11Rik, Gsta4, ENSMUSG00000111423, Rwdd2a, Syncrip, Gm16262, Gm37805, C78334, Copb2, ENSMUSG00000051074, Stag1, Iqcf1, Mapkapk3, Tusc2, Hyal3, Inka1, Usp4, Usp19, Col7a1, Map4,
Nbeal2, Mlh1, Arpp21, Fbxl2, Cnot10, ENSMUSG00000111398, Ctdspl, Gm2415, Gm16295, Rpl14, Gm47126, Usp27x, Gm14379, Syp, Hdac6, Cybb, Fundc1, Rpl39, Stag2, Utp14a, Hprt1, Fmr1, ENSMUSG00000098736, Mtm1, Arhgap4,
Dmd, Tasl, ENSMUSG00000092463, Diaph2, Srpx2, Morf4l2, Psmd10, Gm8202, ENSMUSG00000082423, Gm8534, Gm15232, Ddx3y, Gm37329, Cpa6, ENSMUSG00000097628, Sulf1, Lactb2, Gm38342, Mir206, Lincmd1, Phf3, ENSMUSG00000099796, Fer1l5, Sema4c, ENSMUSG00000102985,
Gm3489, Gm38211, Nabp1, Gm28323, Stat4, Stk17b, Aox3, Sumo1, ENSMUSG00000085842, Gm13754, Klf7, Acadl, ENSMUSG00000094050, Xrcc5, Cnot9, Epha4, Gm28386, Gpr55, Cops7b, Gm15372, Trpm8, Cops9, Pask, Ppp1r7, Hdlbp,
Septin2, Sept2, ENSMUSG00000089169, Gm36944, Dsel, Gm28189, Gm26080, Rnu4atac, ENSMUSG00000107722, Dbi, 3110009E18Rik, En1, Insig2, Gm37174, Ccdc93, Ddx18, Gm37510, Gm37278, Il24, Eif2d, ENSMUSG00000088779, Zbed6, Zc3h11a, Gm28441, Mybph,
Ptpn7, Gm28277, Camsap2, Ptprc, ENSMUSG00000102822, ENSMUSG00000103152, B3galt2, Uchl5, Ro60, Gm29170, Gm7266, Dhx9, Cep350, ENSMUSG00000102833, ENSMUSG00000102964, Tor1aip1, Tor1aip2, Axdnd1, Angptl1, Gm28693, Mrps14, Selp, ENSMUSG00000103242, ENSMUSG00000091393, Tada1,
ENSMUSG00000095752, Pbx1, Uhmk1, 4930500M09Rik, Gm26110, Ppox, Gm37010, Gm7871, Or6k14, ENSMUSG00000084749, Desi2, Coq8a, ENSMUSG00000055676, Gm37177, Fbxo28, Cenpf, Gm37095, Atf3, ENSMUSG00000097416, Cd46, ENSMUSG00000099208, Akap12, Ipcef1, Mir5104, ENSMUSG00000111165,
Gm25682, Fuca2, Gm24343, Gm48844, Heca, Ccdc28a, ENSMUSG00000096977, Perp, ENSMUSG00000110938, ENSMUSG00000097739, Taar8b, Echdc1, ENSMUSG00000110830, Tspyl1, Cd164, ENSMUSG00000090708, Foxo3, Bend3, Cd24a, Atg5, Gm47017, Tbc1d32, ENSMUSG00000091184, ENSMUSG00000094824, Dnajb12,
Pldi, Herc4, ENSMUSG00000045391, Cisd1, Med16, ENSMUSG00000095023, Gpx4, Stk11, Dazap1, ENSMUSG00000084658, Tcf3, Abhd17a, Gng7, ENSMUSG00000053603, Mrpl54, Gm15990, 1700113H08Rik, Scyl2, 1500026H17Rik, Anks1b, Gm4800, Nedd1, Ndufa12, 2310039L15Rik, Syt1,
ENSMUSG00000112246, Krr1, Gm40765, Tmbim4, Mir763, ENSMUSG00000093030, Gm36208, Tspan31, A730063M14Rik, Agap2, Os9, Mbd6, Gm23182, Gm29585, Pa2g4, Gdf11, Or6c3, Morc2a, Tug1, Tbc1d10a, Osm, Nipsnap1, Gm25142, Gck, H2az2,
ENSMUSG00000086839, Purb, Snhg15, ENSMUSG00000084231, Cnrip1, Cep68, Xpo1, Sanbr, Gm12064, Mtif2, Bod1, Slu7, Pwwp2a, ENSMUSG00000092889, Gm16170, 9930111J21Rik1, Flt4, Phykpl, Hnrnpab, Mrpl22, Zfp672, Sh3bp5l, Rnf187, Trim11, 2310058D17Rik,
ENSMUSG00000108457, ENSMUSG00000098349, Tmem11, Map2k3, Grap, Gm12306, Kcnab3os, Senp3, Tnfsf13os, Ctdnep1, Elp5, ENSMUSG00000105100, Dlg4, Rpl23a-ps2, Srr, Smg6, Timm22, Tmigd1, Gm45027, Nek8, Rab11fip4os2, Asic2, Gm11418, Cct6b, Zfp830,
Slfn8, Mmp28, Ccl5, Ccl3, Ccl4, Gm26439, Dhx40, ENSMUSG00000095969, ENSMUSG00000099291, ENSMUSG00000104856, Akap1, Gm22534, Abcc3, Phb1, Gm22423, Pnpo, Snora21, Rpl23, Fbxl20, Med1, Wipf2, Gm11939, Krtap4-16, Krt13, Mir6928,
Psme3, Arl4d, Tmem101, Grn, Fzd2, ENSMUSG00000084375, ENSMUSG00000086162, Kif18b, Plcd3, Acbd4, Spata32, Arhgap27os3, Gosr2, C130046K22Rik, Gm11707, Kpna2, Wipi1, ENSMUSG00000086733, Abca5, ENSMUSG00000020624, Btf3-ps13, Cd300e, Nherf1, Gm25364, Tmem94,
Acox1, Ten1, Gm16045, Dnah17, Cant1, Baiap2, Gm11767, Bahcc1, Actg1, Mir6935, Mcrip1, Npb, Dus1l, Ccdc57, Ubxn2a, Rhob, Ttc32, Mycn, Gm48558, Iah1, Mboat2, 2900060N12Rik, Kidins220, ENSMUSG00000113774, Gm47733,
Cmpk2, Trappc12, Cbll1, Slc26a4, Gm18025, Gm48237, Gm48182, 1810007C17Rik, Gm40418, Nubpl, ENSMUSG00000064489, Gm6218, Snx6, ENSMUSG00000093300, Gm47454, Frmd6, ENSMUSG00000113900, ENSMUSG00000113278, ENSMUSG00000112150, Riox1, Gm26571, Acot2, Isca2, Npc2, Eif2b2,
Jdp2, Gm805, Serpina4-ps1, Serpina3h, Gm47650, Slc25a29, Gm22205, Ppp2r5c, Gm26912, Exoc3l4, Pacs2, ENSMUSG00000104422, ENSMUSG00000102535, Ighv1-53, Ighv8-7, ENSMUSG00000104452, ENSMUSG00000106601, ENSMUSG00000091087, ENSMUSG00000096150, ENSMUSG00000101814, Rapgef5, Akr1c20, Akr1e1, ENSMUSG00000094772, Klf6,
Idi1, Gm48574, Larp4b, AW209491, Gli3, Epdr1, ENSMUSG00000082396, H2ac15, ENSMUSG00000105580, H2bc15, H3c11, Prss16, C230035I16Rik, H4c8, Gm11335, H2bc8, H2ac8, ENSMUSG00000104771, H2bc4, H2ac6, ENSMUSG00000104997, Gm22013, Ripor2, Foxc1, Gm6129,
1700011B04Rik, Cdyl, Bloc1s5, Gm47400, Gm47039, ENSMUSG00000113492, Mylip, Nup153, Tpmt, Kdm1b, ENSMUSG00000114810, Gm37238, Tes3-ps, Cenpp, Iars1, Gm26651, ENSMUSG00000089341, Prelid1, Lman2, Grk6, Pdlim7, Hnrnpk, Ntrk2, ENSMUSG00000114208, Spata31d1e,
Zfp458, ENSMUSG00000113909, Mrpl36, Zfp72, ENSMUSG00000077337, Rfesd, Arrdc3, Ccnh, ENSMUSG00000089940, Msh3, Dhfr, Zfyve16, Scamp1, Gm48730, Gm41030, 2310005E17Rik, Gm29501, Gm18134, ENSMUSG00000104214, Nln, Ppwd1, Cenpk, ENSMUSG00000114422, Gm48684, Gm31452,
ENSMUSG00000093334, Elovl7, Gm48876, Gzmk, ENSMUSG00000088814, Snx18, Hspb3, Ndufs4, Fezf2, Rpl15, Nkiras1, Nid2, Gng2, Dnajc9, Plau, Kat6b, Bap1, Phf7, ENSMUSG00000115311, Gnpnat1, Gm48912, ENSMUSG00000115410, 4930538L07Rik, Tmem260, Naa30,
Klhl33, Pnp2, Trav6n-6, Trav14-3, Oxa1l, Gm23596, Emc9, Xpo4, Lats2, Gm49361, ENSMUSG00000090881, Cdadc1, Nup58, ENSMUSG00000114948, Gm4131, Pinx1, Zfp395, Nuggc, Ccdc25, Dpysl2, ENSMUSG00000080432, Pdlim2, Sorbs3, Gm49164, Esd,
ENSMUSG00000089733, Cog3, Gtf2f2, Dgkh, Vwa8, ENSMUSG00000115637, Mtrf1, Klf5, Gm41231, Acod1, Gm49033, Dnajc3, ENSMUSG00000115146, ENSMUSG00000115408, Gpr183, Pcca, Rimoc1, Gm2093, Fyb1, Wdr70, Lmbrd2, Skp2, Spef2, Amacr, Gm41277,
Ank, Otulin, Otulinl, Ctnnd2, Gm35019, Rrm2b, ENSMUSG00000115249, Gm45924, Gm24789, Gm49786, Gm49198, ENSMUSG00000115477, Gm49211, Tyw2, Gm17035, Ly6e, ENSMUSG00000101132, Gm37042, Rhpn1, Pycr3, Sack1h, Csf2rb2, Lgals2, ENSMUSG00000097085, Lgals1,
Pdgfb, Gm23220, L3mbtl2, Snu13, A4galt, Parvb, Tubgcp6, Abcd2, Ano6, ENSMUSG00000097643, Pfkm, ENSMUSG00000091050, Wnt10b, Gm49442, Tuba1b, 4930578M01Rik, Acvrl1, Espl1, Gm49479, Atp5mc2, Mir688, Pde1b, Ppp1r1a, Coro7, Gm15835,
Carhsp1, Atf7ip2, Dexi, ENSMUSG00000115936, Cep20, Gm6440, Gm18335, Gm49684, Ess2, Septin5, ENSMUSG00000088049, Fam131a, Gm49750, Gmnc, Gm26834, Lrrc15, Gm49757, Gm49756, Bdh1, Gm15743, Ncbp2, Ncbp2as2, Senp5, Kpna1, ENSMUSG00000086324,
Fbxo40, Timmdc1, Rmp64, Gm15640, ENSMUSG00000097896, Gm20942, Rbm11, Gm30790, Usp25, Adamts5, Gm38477, Ltn1, Cct8, B130034C11Rik, Hunk, Ifnar1, Gm7860, Son, Gart, ENSMUSG00000116834, 1810053B23Rik, Gm49907, C2cd2, B230307C23Rik, ENSMUSG00000097874,
Gm34035, Cldn20, Mpc1, Sft2d1, 4930506C21Rik, Gm49987, T2, Wtap, Zfp960, Lix1, Zfp995, 9530082P21Rik, Gm50070, Tbc1d24, E4f1, Telo2, Chtf18, Rpusd1, Fbxl16, Wdr24, Mir3082, Gm16278, Fam234a, Ergic1, Syngap1,
Gm49741, Srpk1, Brpf3, Gm49864, Trp53cor1, Ppil1, Gm50068, BC004004, Gm26885, Sik1, Zfp101, Zfp414, Cd320, Tap2, Gm20496, Gm20461, Zbtb12, Hspa1b, Abhd16a, D17H6S53E, Gm20522, Aif1, H2-Q6, Sfta2, ENSMUSG00000093921,
ENSMUSG00000092219, Gnl1, Prr3, H2-T23, ENSMUSG00000073405, BC023719, Trim15, Aars2, Mrpl14, Tmem63b, F630040K05Rik, 4930542M03Rik, Mad2l1bp, Tbcc, Ccnd3, Trem4, Nfya, Oard1, Rftn1, Sgo1, Adgre1, Pja2, Dreh, ENSMUSG00000117335, Twsg1,
Yipf4, Birc6, Crim1, Hnrnpll, Cdkl4, Thumpd2, ENSMUSG00000117446, Prkce, Epas1, Gm30794, ENSMUSG00000117566, Mtpap, Gm34804, Mir1893, Gm28529, Rab18, Gm29992, Gm50097, Elp2, Fhod3, ENSMUSG00000054745, Iws1, Camk4, ENSMUSG00000097710, Brd8,
Kif20a, Slc23a1, Sting1, Hbegf, ENSMUSG00000065145, Arhgap26, Gm15336, Kctd16, ENSMUSG00000117674, Zfp608, Gm4221, Iigp1, Ndst1, Sh3tc2, Wdr7, ENSMUSG00000118101, Gm46618, Gm50247, Gm18963, Mex3c, BC031181, Gm50313, Ctif, Siglec15, Slc14a1,
Gm18978, Naa12, Txnl4a, Galr1, Gm50391, 1810055G02Rik, Gm36608, ENSMUSG00000082848, Aldh3b1, Cdk2ap2, Tmem134, Rps6kb2, Slc29a2, Gm25432, Tm7sf2, Gm14965, Esrra, Otub1, Naa40, Plaat3, Wdr74, Ubxn1, Ahnak, Asrgl1, ENSMUSG00000024658,
Fads1, Lrrc10b, Glyat, Tle4, Ostf1, Nmrk1, Rfx3, Ak3, Plgrkt, A930007I19Rik, Ric1, ENSMUSG00000080678, ENSMUSG00000098742, ENSMUSG00000114235, Kif11, Tll2, Zdhhc16, Exosc1, Pyroxd2, Oga, Actr1a, Arl3, Sfxn2, Xpnpep1, Nrap,
Gm50270, ENSMUSG00000043623, Fam204a, ENSMUSG00000117790, Sfxn4, Prdx3, Zfp950, Sec61a2, ENSMUSG00000085818, Itih2, Gm13261, Gm13293, Gm37565, Gm13346, Gm13411, Gm13459, Tprn, Man1b1, ENSMUSG00000083043, Edf1, Gpsm1, Surf6, Surf2, Surf1, Gm25541
